Vitelliform Macular Dystrophy 5
Homo sapiens, Rat Genome Database disease ontology annotations

A disease characterized by late-onset moderate visual impairment, preservation of retinal pigment epithelium (RPE) reflectivity, deposits above the RPE between the ellipsoid and outer segment interdigitation lines on spectral-domain optical coherence tomography (SD-OCT), and normal or borderline results on electrooculopathy (EOG). (OMIM)

Identifier: DOID:9006690
Synonyms: MACULAR DYSTROPHY, RETINAL, 5; MACULOPATHY, IMPG2-RELATED; VMD5
Parent terms: is a vitelliform macular dystrophy
Evidence codes: IAGP association of genotype and phenotype

Genes annotated directly (2):
- IMPG2 (interphotoreceptor matrix proteoglycan 2): IAGP from ClinVar; IAGP from OMIM; IAGP from ClinVar PMID:17576681; 4 more
- CDHR1 (cadherin related family member 1): IAGP from ClinVar; IAGP from ClinVar PMID:25741868
